Organism: Sus scrofa
Source: Gene Ontology annotations
Aspect: biological process
Evidence codes: IBA biological aspect of ancestor; IEA electronic annotation; ISS sequence or structural similarity

Genes annotated directly (4):
- COMMD1 (copper metabolism domain containing 1): involved in, IBA; IEA
- DESI1 (desumoylating isopeptidase 1): involved in, IBA; IEA
- GLMN (glomulin, FKBP associated protein): involved in, IBA
- ARAF (A-Raf proto-oncogene, serine/threonine kinase): involved in, ISS

Genes annotated directly: involved in, IEA (7):
DDA1, FOXF2, GNA12, RAD23A, RAD23B, UBQLN4, XPO1

Further genes annotated to more specific terms (74):
PLK3 VCP SOCS5 OGT FBXO32 GIPC1 PHF20L1 DDRGK1 STYX MTOR RBX1 LRRK2 CBFA2T3 TF CDC20 NUB1 STK33 PIAS1 PABIR2 HSPA1A AXIN1 HFE TAF9 NKD2 PABIR1
RPL11 FBXW8 USP7 GSK3A SIRT2 TRIM39 PSEN1 USP38 CSNK1E TRIB1 NOP53 USP5 HSPA1B RNF180 CBX4 USP9X CAMLG MAP1A SIRT6 PRICKLE1 EIF3H SOCS4 CLU TLK2 DET1
COP1 CCAR2 CCDC6 STUB1 HAMP PSMD10 TRIB2 CDC20B MDM2 DAB2 PLK1 WAC RACK1 BAG6 CSNK1D PAQR3 KAT2A UBXN1 SH3RF2 KLHL40 AXIN2 N4BP1 DVL1 UCHL5

GO term: regulation of proteasomal ubiquitin-dependent protein catabolic process
Any process that modulates the frequency, rate or extent of the breakdown of a protein or peptide by hydrolysis of its peptide bonds, initiated by the covalent attachment of ubiquitin, and mediated by the proteasome.
Identifier: GO:0032434
Parent terms: is a regulation of proteasomal protein catabolic process; is a regulation of ubiquitin-dependent protein catabolic process
Regulates: regulates proteasome-mediated ubiquitin-dependent protein catabolic process
Child terms with annotated genes: negative regulation of proteasomal ubiquitin-dependent protein catabolic process (29); positive regulation of proteasomal ubiquitin-dependent protein catabolic process (50); regulation of SCF-dependent proteasomal ubiquitin-dependent protein catabolic process (5); regulation of anaphase-promoting complex-dependent catabolic process (2)
